Organism: Homo sapiens
Source: Enrichr library Enrichr Users Contributed Lists 2020
Set type: gene lists contributed by users
Resource: https://maayanlab.cloud/Enrichr

Down-regulated or lower (295):
ABCA12, TNFSF10, KIAA1958, FGF5, BTN2A1, AFF4, DLG5, CSMD3, BTN2A2, USP34, ILK, DCP2, FGD4, TERT, LARP6, CFLAR, HRNR, MAN2A1, NDST3, GPR141, CLIC6, SLC37A2, DGKA, MCAM, SVIP,
IFT172, SYT1, SEC31B, TNFSF15, NKX3-1, BIK, IL24, GLIPR1, NRK, SORBS2, KIF13B, UBASH3B, THBS1, SPECC1, PLCB4, CPA4, EIF2AK1, COL12A1, NID2, NCEH1, N4BP2, GAL3ST4, PROSER2, ADAMTS5, SLC45A3,
ADCY6, MICAL3, CDH7, MOXD1, PTPN22, SLC26A1, FHOD3, IL1RAPL1, GAB2, UBA7, BRWD3, DNAH1, PCDHGA4, TM4SF1, BTN2A3P, FMN1, CCL20, HAS2, GPRASP2, ADAM19, STARD8, INHBA, SLC22A15, ZBTB37, PLCH1,
TLR3, MYLK, LPXN, FN1, SH3TC2, ATP8A2, CUBN, ANKRD52, PAPPA2, TPPP, APMAP, NGF, ATP6V0D2, LRRIQ1, IGF2BP1, IPCEF1, NTM, FBLN7, MUC13, ZSWIM4, MEGF6, MICAL2, VGLL3, HTR1F, PRR5L,
TNRC6B, CADM4, LBH, SLC1A4, CFAP184, SAMD9L, YPEL3, SERPINE1, LPAR4, RASGRP3, TMEFF2, COL8A2, UNC5B, EPHA4, UHRF1, PCDHGA3, RAB11FIP1, PLXDC2, MYH8, CPT1C, XAF1, GAB4, ANK3, PAM, ABCA1,
RASAL2, SOX5, ZMAT4, MYO7B, TRIM6, MDGA1, ADRB2, GPC4, ZBTB18, GCSAM, CRTAM, HCN2, SERPINB7, SYNJ2, LCOR, ABCB1, CBFB, CHST1, PCDH10, GPRC5A, FBLN2, NOL4, MYH7B, ATXN1, BST1,
GSTM2, TRPM3, CNTN1, CAPS2, MMP24, AASS, CXCL12, CSGALNACT1, CD274, PRICKLE1, EMP1, ITGA8, TMEM87B, TRPC3, PLA2G6, FILIP1, SLC40A1, MAP7, WNT5B, PBRM1, PINLYP, CACNA1E, IRS2, EPHA5, SCG5,
CDK6, EHD3, KCNN3, IDO1, DLC1, PARP14, EPHA6, SERP2, CCDC14, CNTN5, CTTNBP2, KIF13A, ZNF703, MUC5AC, USP46, PRDX2, INHBB, NIPAL1, SLC44A3, ITGB3, FOSL2, RIMS1, ZNF629, TMCC3, DCLK2,
MMP10, KLHL14, NRBF2, ADAMTS6, EFEMP1, GPR137B, FOXO4, ZNF516, TDRD7, MMP13, DKK3, CREB5, ZDHHC21, CEP19, AFAP1L1, TCHH, UCN2, LGR5, AGO4, ATP2A3, GPR183, AUTS2, NLGN1, ITGB8, MYH15,
ZDHHC20, COL15A1, NREP, PLEKHO2, BNC1, SRGN, SESN3, ARL5A, PCDHGB2, OPN1SW, MMP8, ARID2, COL6A3, NR5A2, ECM1, CERK, BZW1, IL1RN, SYNPO2L, SLIT2, COL10A1, RBM47, MMP19, ZBED6, MYH13,
MFSD6, UGCG, BAZ2B, MAP3K3, ENPP1, PARD3B, KCNJ15, JUN, PARP1, STOX1, AMZ1, TLR6, FAT3, VANGL1, ASAP2, SAMD8, AKAP12, ITGA7, NACAD, PLEKHM3, CCDC136, NAALADL2, ARMCX5-GPRASP2, ADAMTS15, KIF27,
SLC9A3, CXCL11, WNT9A, RNF144A, ADAMTS1, FBXO32, BMF, SCN2A, SSTR1, NCAM2, HMGA2, RSAD2, FST, CADM1, MYO15B, SATB1, CBL, PTPRB, KCNS3, CTSK

Set: ARID2 KD WM1552c genes
